muscular dystrophy-dystroglycanopathy type B14
Homo sapiens, Alliance of Genome Resources disease annotations

A muscular dystrophy-dystroglycanopathy type B that has material basis in homozygous or compound heterozygous mutation in the GMPPB gene on chromosome 3p21.31.

Identifier: DOID:0112377
Synonyms: congenital muscular dystrophy, GMPPB-related; MDDGB14; Muscular Dystrophy-Dystroglycanopathy (Congenital with Impaired Intellectual Development), type B, 14; MUSCULAR DYSTROPHY-DYSTROGLYCANOPATHY (CONGENITAL WITH INTELLECTUAL DISABILITY), TYPE B14; muscular dystrophy-dystroglycanopathy (congenital with mental retardation), type B, 14
Parent terms: is a autosomal recessive limb-girdle muscular dystrophy; is a muscular dystrophy-dystroglycanopathy type B; is a intellectual disability
Evidence codes: IAGP association of genotype and phenotype

Associated genes (1):
- GMPPB (GDP-mannose pyrophosphorylase B): implicated, IAGP
